Organism: Homo sapiens
Source: DGIdb

Targets (11):
- BCL2 (BCL2 apoptosis regulator): NCI
- CCND1 (cyclin D1): NCI
- CP (ceruloplasmin): NCI
- GSR (glutathione-disulfide reductase): NCI
- IGFBP1 (insulin like growth factor binding protein 1): NCI
- LEP (leptin): NCI
- NQO1 (NAD(P)H quinone dehydrogenase 1): NCI
- PLAT (plasminogen activator, tissue type): NCI
- PRL (prolactin): NCI
- SERPINE1 (serpin family E member 1): NCI
- TSHB (thyroid stimulating hormone subunit beta): NCI

Compound: ORAL CONTRACEPTIVE
